OPA1
Homo sapiens, miEAA, NPInter precursor

microRNAs (5):
- hsa-mir-107
- hsa-mir-196a-2
- hsa-mir-32
- hsa-mir-320a
- hsa-mir-98
